GO term: distal tubule development
Species: Xenopus tropicalis
Database: Gene Ontology annotations
Description: The process whose specific outcome is the progression of the distal tubule over time, from its formation to the mature structure. In mammals, the distal tubule is a nephron tubule that begins at the macula densa and extends to the connecting tubule.
Identifier: GO:0072017
Parent terms: is a nephron tubule development
Child terms with annotated genes: pronephric distal tubule development (1)
Aspect: biological process
Evidence codes: ISS sequence or structural similarity

Genes annotated directly (1):
- tfap2b (transcription factor AP-2 beta): acts upstream of or within, ISS

Further genes annotated to more specific terms (1):
osr1
